Organism: Mus musculus
Source: Alliance of Genome Resources disease annotations
Evidence codes: IEA electronic annotation

Associated genes (1):
- Cox5a (cytochrome c oxidase subunit 5A): implicated via orthology, IEA based on COX5A (Hsa)

Disease: mitochondrial complex IV deficiency nuclear type 20
A COX deficiency, benign infantile mitochondrial myopathy that has material basis in homozygous mutation in the COX5A gene on chromosome 15q24.2.
Identifier: DOID:0070505
Synonyms: COX5A-RELATED CONDITION; MC4DN20
Parent terms: is a autosomal recessive disease; is a COX deficiency, benign infantile mitochondrial myopathy
